Organism: Homo sapiens
Source: Harmonizome dataset COMPARTMENTS Text-mining Protein Localization Evidence Scores
Set type: cellular component
Association: protein-cellular component associations from automated text-mining of biomedical literature
Measurement: association by text-mining

Genes (203):
TRIM21, RPA2, STN1, RPA1, RAD51, RFC1, RFC4, RFC5, RFC3, XPA, RFC2, RAD52, PCNA, CHEK1, ATM, ATRIP, FEN1, DNA2, WRN, RPA3, PRKDC, RO60, ATR, EXO1, SSB,
SMARCAL1, SNRNP70, PURB, RPA4, TOP1, HLA-DRB1, RECQL, LIG1, SPSB3, ERCC5, RAD9A, PLAT, NABP2, RAD17, RMI1, CLSPN, MRE11, TP53, H2AX, ERCC4, PRIM1, TIPIN, BRCA2, ERCC1, XPC,
TENT4A, SP100, HSPG2, HSPA4, TOPBP1, BLM, SSBP1, MLH1, RAD23B, RFWD3, RAD50, RECQL4, GTF2H4, AICDA, POLL, HELB, SERTAD3, TICAM2, XRCC6, BRCA1, SSBP3, RMI2, RAD18, BRIP1, POT1,
CDK2, PPAN, CDC45, HUS1, MSH2, UNG, PRPH, TOP3A, HLTF, RPAIN, HLA-DPB1, MCAT, CD79A, PIF1, HLA-DQA1, RNF4, POLH, NABP1, LIG3, REV1, SPO11, RPAP1, PLG, KCTD5, CTC1,
HSPBP1, MSH4, LIG4, MDC1, OR13H1, SPAG11A, KLHL7, HNRNPA1, OR10R2, CENPB, POLD1, SPAG11B, NEIL1, RECQL5, SPATA22, MLH3, POLB, POLD3, SUB1, TRH, NUCLEOLIN, BCAS2, HFM1, GPR132, CDK1,
LDB1, HELQ, TMEM11, FANCD2, ZNF77, USP1, TCTA, MDM2, A2M, SHPRH, PALB2, IL17C, SSBP2, MRC1, FUBP3, SERTAD1, KMT5A, RNASEH1, SLC71A1, HNRNPDL, APEX2, YBX1, FOS, BTNL2, HNRNPC,
NANS, UIMC1, POLM, NEIL2, KLHL12, PRTN3, MCM8, IFI16, PLRG1, MCMBP, HAUS3, NBN, PSMD14, NLRP5, CDK7, RLIM, WDR11, PPP4R2, CDA, GALK1, TRIM24, CDC7, HNRNPUL1, RPL23, CDKN1A,
ATAD3C, SYCP1, LCT, PARP1, MSH3, CALR, RPAP3, C4A, MSH6, REV3L, ADAT2, SSNA1, SENP6, TIMELESS, DSCC1, PPP1R10, PASK, RNF8, DNAH8, RAD51D, RPL39, RBBP8, TERF1, STK39, PML,
TINF2, TPH1, CSN2

Gene set: dna replication factor a complex
A conserved heterotrimeric complex that binds nonspecifically to single-stranded DNA and is required for multiple processes in eukaryotic DNA metabolism, including DNA replication, DNA repair, and recombination. In all eukaryotic organisms examined the complex is composed of subunits of approximately 70, 30, and 14 kDa. (Gene Ontology, GO_0005662)
